# inviable vegetative cell with abnormal cell shape

Organism: Schizosaccharomyces pombe
Source: PomBase single-locus phenotype annotations
Further genes annotated only to more specific terms: 805

A cell phenotype in which a cell is inviable and cell shape is altered in the vegetative growth phase of the life cycle.

Genes whose perturbation gives this phenotype (19):
- taf51 (transcription initiation factor TFIID subunit taf73): taf51delta (deletion, microscopy) PMID:23697806
- ssr1 (SWI/SNF and RSC complex subunit Ssr1): ssr1delta (deletion, microscopy) PMID:23697806
- lcb2 (serine palmitoyltransferase Lcb2): lcb2delta (deletion, microscopy) PMID:23697806
- zwf1 (glucose-6-phosphate 1-dehydrogenase): zwf1delta (deletion, microscopy) PMID:23697806
- aro7 (chorismate mutase): aro7delta (deletion, microscopy) PMID:23697806
- aur1 (inositol phosphorylceramide synthase Aur1): aur1delta (deletion, microscopy) PMID:23697806
- gcv3 (glycine decarboxylase complex subunit H): gcv3delta (deletion, microscopy) PMID:23697806
- saf2 (splicing-associated factor Saf2): saf2delta (deletion, microscopy) PMID:23697806
- rpp1 (RNA-binding RNA processing protein Rpp1): rpp1delta (deletion, microscopy) PMID:23697806
- vph1 (V-type ATPase V0 subunit a): vph1delta (deletion, microscopy) PMID:23697806
- mor2 (morphogenesis protein Mor2): mor2+ (wild_type, Overexpression, microscopy) PMID:12234926
- vps53 (GARP complex subunit Vps53): vps53delta (deletion, microscopy) PMID:23697806
- ypt5 (GTPase Ypt5): ypt5delta (deletion, microscopy) PMID:8374169
- hal3 (thymidylate synthase): hal3delta (deletion, microscopy) PMID:23697806
- pci2 (TREX/TREX2 complex subunit Pci2): pci2delta (deletion, microscopy) PMID:23697806
- luc7 (U1 snRNP-associated protein Luc7): luc7delta (deletion, microscopy) PMID:23697806
- lea1 (U2 snRNP-associated protein Lea1): lea1delta (deletion, microscopy) PMID:23697806
- mtl1 (exosome RNA helicase subunit Mtl1): mtl1delta (deletion, microscopy) PMID:23697806
- toa2 (transcription factor TFIIA complex small subunit toa2): toa2delta (deletion, microscopy) PMID:23697806

Identifier: FYPO:0002451
Synonyms: inviable, abnormal cell shape during vegetative growth; lethal; vegetative cell with abnormal cell shape
Parent terms: is a inviable vegetative cell; is a abnormal vegetative cell shape
Child terms with annotated genes: inviable elongated vegetative cell (462); inviable vegetative cell, abnormal cell shape, normal cell size (200); inviable stubby vegetative cell (18); inviable tapered vegetative cell (135); inviable curved vegetative cell (38); inviable swollen vegetative cell with abnormal cell shape (23); inviable after spore germination, single cell division, abnormal cell shape (49); inviable spheroid vegetative cell (72); inviable pear-shaped vegetative cell (8); inviable lemon-shaped cell (5)
